# Diffuse cutaneous systemic sclerosis

Organism: Homo sapiens
Source: Orphanet rare diseases and associated genes

Diffuse cutaneous systemic sclerosis (dcSSc) is a subtype of Systemic Sclerosis (SSc) characterized by truncal and acral skin fibrosis with an early and significant incidence of diffuse involvement (interstitial lung disease, oliguric renal failure, diffuse gastrointestinal disease, and myocardial involvement).

Associated genes (5):
- CCN2 (cellular communication network factor 2): major susceptibility factor, (not yet assessed)
- HLA-DRB1 (major histocompatibility complex, class II, DR beta 1): major susceptibility factor, (not yet assessed)
- CCR6 (C-C motif chemokine receptor 6): major susceptibility factor, PMID:23983073
- IRF5 (interferon regulatory factor 5): major susceptibility factor, PMID:23372721
- CAV1 (caveolin 1): major susceptibility factor, PMID:22402147

Identifier: ORPHA:220393
Parent terms: is a Systemic sclerosis
